Compound: juglone
Species: Homo sapiens
Database: DSigDB
Evidence: ChEMBL activity

Targets (17):
- ALDH1A1 (aldehyde dehydrogenase 1 family member A1): Potency 12589.3 nM
- ALOX15 (arachidonate 15-lipoxygenase): Potency 1995.3 nM
- ALOX15B (arachidonate 15-lipoxygenase type B): Potency 3162.3 nM
- BLM (BLM RecQ like helicase): Potency 3162.3 nM; Potency 5623.4 nM
- CASP1 (caspase 1): Potency 19952.6 nM
- CBFB (core-binding factor subunit beta): Potency 22387.2 nM; Potency 4466.8 nM
- HPGD (15-hydroxyprostaglandin dehydrogenase): Potency 14125.4 nM
- HSD17B10 (hydroxysteroid 17-beta dehydrogenase 10): Potency 794.3 nM
- KAT2A (lysine acetyltransferase 2A): Potency 2238.7 nM; Potency 631.0 nM
- KDM4E (lysine demethylase 4E): Potency 7079.5 nM
- MAPT (microtubule associated protein tau): Potency 11220.2 nM; Potency 7079.5 nM
- POLK (DNA polymerase kappa)
- POLL (DNA polymerase lambda)
- RECQL (RecQ like helicase): Potency 7943.3 nM; Potency 4466.8 nM; Potency 1778.3 nM
- RUNX1 (RUNX family transcription factor 1): Potency 22387.2 nM; Potency 4466.8 nM
- THRB (thyroid hormone receptor beta): Potency 8912.5 nM; Potency 10000.0 nM
- USP2 (ubiquitin specific peptidase 2): Potency 12589.3 nM
